NADPH peroxidase activity
Rattus norvegicus, Gene Ontology annotations

Catalysis of the reaction: H2O2 + H+ + NADPH = 2 H2O + NADP+.

Identifier: GO:0050137
Parent terms: is a peroxidase activity
Aspect: molecular function
Evidence codes: IDA direct assay; IEA electronic annotation; ISO sequence orthology

Genes annotated directly (1):
- Txnrd1 (thioredoxin reductase 1): enables, IDA PMID:10849437; IEA; ISO
